Organism: Homo sapiens
Source: ChEA3 tissue library, ovary
Content: genes co-expressed with the factor in samples of this tissue

Co-expressed genes (300):
ARX, FOXD4, C1QL4, TMEM132E, RP11-496I2.7, CENPVL3, LRRC4B, FOXP4, PCDH8, PCDHA2, GPRC5B, ALX4, VWFP1, FOXD4L1, RAX2, RP11-697E2.12, NRXN2, RPL5P7, MXRA5Y, GPR20, ZNF786, ROR2, KCNC1, GRK1, RP13-395E19.2,
SLIT1, TPBGL, CMTM5, CCDC78, MAFIP, RBMXL3, FLRT1, LRRTM1, TSSK2, TRIL, ZNF703, SPSB3, MAG, VASN, RP11-293B20.2, TECPR2, RP11-49P4.7, GARS1P1, AC009336.19, RP11-736N17.11, KCNG3, C1QTNF4, CD248, ADRA1D, RP11-335E8.1,
ST8SIA2, VAX2, KCP, PDIA4, SLC60A1, ZBTB12, ALK, GOLGA2P8, BRI3P1, ARMC5, GLIS2, ZNF648, PAX2, GLI2, HOXD11, RP11-496I2.4, NHLRC4, HS6ST1P1, GPR135, EBLN1, ZNF282, HOXD10, MATN4, ATP2B3, SIX6,
RTN4R, SEMA3G, CPXM1, PCDHA1, PRRT4, RP11-460E7.8, CTNNA2, NOTCH3, PCDHB18P, AL034550.1, TCF7L1, DUX4L33, TCEA2, TNRC18, CASKIN1, MED12, ZNF212, PCDHA7, CPNE6, AP000344.4, CGB1, CHRNA1, AC112497.1, RPL36P18, RP4-539M6.18,
SSPOP, SLC18A3, IRF2BPL, KCNH2, MAPK8IP3, ZIC4, DIO3, KCND3, FAM181A, RP11-69A21.2, TSC2, DNAAF5, SLC22A12, OR4E1, AC007389.1, AC009517.2, RP11-670N15.2, PDZD4, KCNF1, GDF5, CCDC71, WDR86, PYY, SCN5A, NALF2,
PDK2, NAA60, CTD-2033D24.2, PFN3, NTN3, SLC7A8, KRABD3, AC005336.5, MEX3A, CENPVL1, RP11-141O19.1, B4GALNT4, PTCH1, CTB-180A7.8, SLC13A4, RHBDL1, FOXO3B, PRKAR1B, LGI3, NR5A1, DPYSL4, GPR45, H3C6, AC010975.2, ZNF618,
PTPRS, CSPG4P10, USH1G, TGFB3, MAMLD1, CTBP2P8, RP11-644F5.12, ZBTB45P1, VN1R25P, WDR6, TMEM72, WNT9A, INTS1, RP1-137F1.3, RFLNA, RP11-46I1.2, SOX21, TRAPPC5, RP11-325L12.3, RIPPLY1, BCAN, LHX1, PLXNA2, RPTOR, SV2C,
LLGL1, KIRREL3, ASB12, GRM4, SCARF2, METTL24, BTBD17, RP11-1212A22.1, GRIK4, AP000593.5, DTX1, FAM171A2, ESPNL, HOXD9, ARHGEF17, FBXL16, RCOR2, PSTK, GM2AP1, DVL3, CREBBP, TELO2, TLN2, FAM90A17, FGFR1,
C10orf105, CACNG5, GSTP1P1, TBL2, LRIG1, PCDHA9, MYADML2, AC009014.3, CDKN1C, ZNF467, ALKBH4, SSTR3, PPY2P, ADAMTS10, ENHO, ASTN1, FNTB, EEF1B2P7, AC012358.4, NCR2, PCDHB12, RP11-20I23.3, RP13-13A3.1, ZDHHC20P3, TTYH3,
NELL1, HOXD13, SERPINH1P1, CSPG4P13, PHC1P1, XAB2, MAGED4, CLIP3, CHRNG, POLR2A, CHTF18, RASL10B, NTHL1, KCNA5, CRHR2, AC079112.1, LRPAP1, RP4-800G7.2, TTYH2, ISYNA1, FAM27E2, MTCO2P8, OAF, DNASE1, AP002884.2,
DOC2B, DLX3, CCNF, WDR25, KBTBD6, PCGF2, SV2B, CLCP1, WDR24, HLA-DPA2, VPS37D, TMEM108, FGF17, DUSP9, PTPN23, SIAH3, DNASE1L2, OOEP, SEPHS1P4, PKDCC, NCAM1, AC004840.8, RP11-327P2.7, SNHG33, VWF,
H4C10P, NACAD, KCNJ12, MGRN1, RP11-552E4.5, ESRRB, ZNF205, MAGEL2, EPHB3, PRRX2, GPR162, AC092162.2, PRKACG, CSPG4P11, CTD-3105H18.16, SRSF11, IGLL1, PCDHB6, CRB2, CNEP1R1, FBXL7, CYP26B1, CACNA1G, RP11-85L21.5, RP11-231C14.6

Transcription factor: ZNF425 (zinc finger protein 425)
